Organism: Mus musculus
Source: miEAA, GO Annotations indirect mature

microRNAs (14):
mmu-miR-223-3p, mmu-miR-3085-3p, mmu-miR-19b-3p, mmu-miR-301b-3p, mmu-miR-9-5p, mmu-miR-136-5p, mmu-miR-345-3p, mmu-miR-1941-5p, mmu-miR-3090-3p, mmu-miR-129-1-3p, mmu-miR-3064-5p, mmu-miR-29a-3p, mmu-miR-129-2-3p, mmu-miR-201-5p

microRNA set: intestinal cholesterol absorption (GO:0030299)
